paraganglioma
Homo sapiens, DISEASES (Jensen lab), knowledge channel; confidence from 1 to 5

A pheochromocytoma that arises in extraadrenal sympathetic ganglia.

Identifier: DOID:0050773
Synonyms: CBT1; chemodectoma; chemodectomas; Extra-Adrenal Paraganglioma; Extra-Adrenal Paragangliomas; extra-adrenal sympathetic paraganglioma
Parent terms: is a autosomal dominant disease; is a pheochromocytoma

Genes annotated directly: confidence 5, MedlinePlus (7):
VHL, RET, KIF1B, SDHD, TMEM127, SDHA, SDHB
